Microdipodops megacephalus: curated Gene Ontology annotations
Source: UniProt-GOA
Evidence codes: ISS sequence or structural similarity

mitochondrial inner membrane (cellular component, GO:0005743)
- MT-CYB (Cytochrome b): located in, ISS
